GO0042551 neuron maturation
Homo sapiens, miEAA, miRWalk GO mature

microRNAs (36):
hsa-miR-17-5p, hsa-miR-199a-5p, hsa-miR-29a-3p, hsa-miR-31-5p, hsa-miR-212-3p, hsa-miR-122-5p, hsa-miR-199a-3p, hsa-miR-106b-5p, hsa-miR-93-5p, hsa-miR-130b-3p, hsa-miR-132-3p, hsa-miR-92a-3p, hsa-miR-215-5p, hsa-miR-124-3p, hsa-miR-99a-5p, hsa-miR-20a-5p, hsa-miR-26a-5p, hsa-miR-148b-3p, hsa-miR-23b-3p, hsa-miR-192-5p, hsa-miR-149-5p, hsa-miR-222-3p, hsa-miR-221-3p, hsa-miR-100-5p, hsa-miR-335-5p,
hsa-miR-106a-5p, hsa-miR-802, hsa-miR-92b-3p, hsa-miR-425-3p, hsa-miR-21-5p, hsa-miR-25-3p, hsa-miR-195-5p, hsa-miR-675-5p, hsa-miR-331-3p, hsa-miR-155-5p, hsa-miR-19a-3p
